Organism: Xenopus laevis
Source: Gene Ontology annotations
Aspect: biological process
Evidence codes: IEA electronic annotation; ISS sequence or structural similarity

Genes annotated directly (1):
- spc25.L (SPC25, NDC80 kinetochore complex component L homeolog): acts upstream of or within, IEA; ISS

Genes annotated directly: acts upstream of or within, IEA (8):
ska3.L ska2.S cenpn.S knstrn.L ska1.L ska2.L dsn1.L cenpn.L

Genes annotated directly: acts upstream of or within, ISS (5):
- ntmt1.L (N-terminal Xaa-Pro-Lys N-methyltransferase 1 L homeolog)
- incenp.L (inner centromere protein L homeolog)
- ntmt1.S (N-terminal Xaa-Pro-Lys N-methyltransferase 1 S homeolog)
- setdb2.S (SET domain bifurcated 2 S homeolog)
- ndc80.S (NDC80 kinetochore complex component S homeolog)

Further genes annotated to more specific terms (63):
ncapg.L, haus6.S, spata22.L, seh1l.S, bag6.L, cul3.L, ncapd2.S, haus5.L, sgo2.S, rad50.S, rbbp8.L, ttk.S, sgo2.L, nbn.L, sack1d.L, spdl1.L, aurkb.S, ncaph.S, ndc80.L, nsl1.L, spdl1.S, birc5l.L, cep63.L, sgo1.L, eml4.S,
haus2.L, haus3l.L, haus6.L, aurkb.L, rad50.L, znf207.S, syce2.L, smc4.L, ncaph.L, cep57l1.L, map9.L, aurka.S, cdca9.S, c4h1orf146.L, espl1.S, bag6.S, ncapd3.L, champ1.S, cul3.S, seh1l.L, incenp.S, cenpe.L, haus7.S, kif2c.S, wapl.L,
birc5l.S, lzts2.S, lzts2.L, wapl.S, mre11.L, hormad1.S, spice1.L, bccip.L, aurka.L, haus8.L, cdca8.L, ran.L, haus4.L

GO term: chromosome segregation
The process in which genetic material, in the form of chromosomes, is organized into specific structures and then physically separated and apportioned to two or more sets. In eukaryotes, chromosome segregation begins with the condensation of chromosomes, includes chromosome separation, and ends when chromosomes have completed movement to the spindle poles.
Identifier: GO:0007059
Synonyms: chromosome division
Parent terms: is a cell cycle process
Child terms with annotated genes: spindle assembly (27); nuclear chromosome segregation (48)
